esophagus
Danio rerio, FishEnrichr library Anatomy GeneRIF Predicted zscore

Set type: genes predicted for the term from their co-expression with genes already linked to it

Genes (34):
a2m2e, aldh1a3, angptl6, apoa1a, bmp2a, cd36, cdx1b, fabp2, fgf10a, fgf10b, fgf19, foxa2, gdf6a, gfi1aa, gpx4a, hnf1ba, hnf4a, iqgap2, kcng4b, kremen1, leg1.1, met, mst1, myo6b, osbpl2b,
otol1a, pax2a, pllp, shbg, slc2a2, soat2, tmc1, tmc2a, ttpa
